Organism: Bos taurus
Source: Gene Ontology annotations
Aspect: molecular function
Evidence codes: IEA electronic annotation; ISS sequence or structural similarity

Genes annotated directly (3):
- LPCAT3 (lysophosphatidylcholine acyltransferase 3): enables, IEA; ISS
- MBOAT1: enables, IEA
- MBOAT2: enables, IEA

GO term: 1-acylglycerophosphoserine O-acyltransferase activity
Catalysis of the reaction:a 1-acyl-sn-glycero-3-phospho-L-serine + an acyl-CoA = a 1,2-diacyl-sn-glycero-3-phospho-L-serine + CoA.
Identifier: GO:0106263
Parent terms: is a acyltransferase activity, transferring groups other than amino-acyl groups
